Organism: Homo sapiens
Source: Harmonizome dataset GeneRIF Biological Term Annotations
Set type: biological term
Association: gene-biological term associations from literature-supported statements describing functions of genes
Measurement: association by literature curation

Genes (202):
ACKR3, ACVR1, ADIPOQ, ADRB1, AGTR1, AGTR2, AKT1, ALCAM, ANGPT2, AQP4, ARL5A, ARL6IP5, ARR3, ATR, ATXN2, BCAR1, BDNF, BECN1, BIRC3, BIRC5, BRAF, BTK, C9orf72, CAMK2G, CAMP,
CASP8, CASP9, CASR, CAV1, CBX5, CCN2, CCR5, CD177, CD28, CD46, CD48, CD6, CDC42, CDC42SE2, CDK1, CEBPA, CHEK1, CHRNA7, CITED2, CREB1, CSNK2A1, CTCF, CTSK, CXCL12, CXCL8,
CXCR4, DCD, DLG4, DPP4, EGF, EGFR, EIF2A, EPO, ERBB2, ESR1, EZR, F2, F2R, F3, FADD, FAM162A, FCGR2A, FCRL3, FLT1, FUS, FYN, GNAT2, GSK3B, GUCY1A1, GUCY1B1,
H1-1, H1-2, H1-3, HCAR3, HGF, HIF1A, HMOX1, HSP90AA1, ICAM1, ICOS, IFNB1, IGF1, IGF1R, IKBKB, IKBKG, IL15, IL1B, IL6, IL7, ILK, ITGA1, ITGA2, ITGB2, JAG1, JUN,
KCNQ1, KDR, LGALS1, LHCGR, LYN, MAP2K1, MAP2K4, MAP3K5, MAP3K7, MAPK1, MAPK10, MAPK14, MAPK3, MAPK7, MAPK8, MIR143, MIR34A, MKNK1, MMP1, MMP14, MTOR, MUC4, MUC5AC, NEDD8, NEFM,
NFATC2, NFE2L2, NGF, NLRP3, NOD2, NOS2, NPM1, NR2C2, NRDC, NTRK2, P2RY2, PARK7, PARVB, PAX3, PEBP1, PHB1, PI4K2B, PIK3C2B, PIK3CA, PINK1, PKD2, PLD2, PPARA, PPP1CC, PRKAB1,
PRKACA, PRKN, PTGES, PTGS2, PTK2, PTX3, RAC1, RAF1, RAPGEF3, RARRES2, RHOA, RHOG, RIGI, RIT1, RIT2, RNLS, ROCK1, RPGR, RPS6KA5, RUNX1, SCD5, SFRP2, SNCA, SPINK7, STAR,
STAT3, STAT5B, TAB2, TAB3, TANK, TARDBP, TBK1, TBKBP1, TCL1A, TFF2, TGFB1, THOC1, TLR2, TLR4, TNF, TNFSF10, TNFSF11, TNFSF13B, TP53, TRPV3, TRPV4, TWIST1, UCHL1, VCP, VDAC1,
VEGFA, VLDLR

Gene list: cascades
